Organism: Xenopus tropicalis
Source: Xenbase phenotype annotations

Genes whose perturbation gives this phenotype (2):
- rbl1 (retinoblastoma-like 1): CRISPR PMID:27739525
- rb1 (retinoblastoma 1): CRISPR PMID:27739525

Phenotype: increased size of the eye
An increase in the size of the eye.
Identifier: XPO:0103376
Synonyms: enlarged eye
